Disease: developmental and epileptic encephalopathy 92
Species: Rattus norvegicus
Database: Rat Genome Database disease ontology annotations
Description: A developmental and epileptic encephalopathy characterized by onset of seizures in infancy or early childhood, global developmental delay and variable intellectual disability that has material basis in heterozygous mutation in the GABRB2 gene on chromosome 5q34.
Identifier: DOID:0080471
Synonyms: DEE92; IECEE2; infantile or early childhood epileptic encephalopathy 2
Parent terms: is a autosomal dominant disease; is a developmental and epileptic encephalopathy
Evidence codes: ISO sequence orthology

Genes annotated directly (2):
- Gabrb2 (gamma-aminobutyric acid type A receptor subunit beta 2): ISO from OMIM; ISO from ClinVar PMID:25741868
- Kmt2c (lysine methyltransferase 2C): ISO from ClinVar PMID:25741868
